T0070907
Homo sapiens, DSigDB

Evidence: ChEMBL activity

Targets (1):
- CYP3A4 (cytochrome P450 family 3 subfamily A member 4): Potency 1258.9 nM
